Organism: Caenorhabditis elegans
Source: Gene Ontology annotations
Aspect: molecular function
Evidence codes: EXP inferred from experiment; IDA direct assay; IEA electronic annotation

Genes annotated directly (1):
- fut-8 (Alpha-(1,6)-fucosyltransferase): enables, EXP PMID:15604090; IDA PMID:23754284; IEA

GO term: glycoprotein 6-alpha-L-fucosyltransferase activity
Catalysis of the reaction: N(4)-{N-acetyl-beta-D-glucosaminyl-(1->2)-alpha-D-mannosyl-(1->3)-[N-acetyl-beta-D-glucosaminyl-(1->2)-alpha-D-mannosyl-(1->6)]-beta-D-mannosyl-(1->4)-N-acetyl-beta-D-glucosaminyl-(1->4)-N-acetyl-beta-D-glucosaminyl}-L-asparagine + GDP-L-fucose = N(4)-{N-acetyl-beta-D-glucosaminyl-(1->2)-alpha-D-mannosyl-(1->3)-[N-acetyl-beta-D-glucosaminyl-(1->2)-alpha-D-mannosyl-(1->6)]-beta-D-mannosyl-(1->4)-N-acetyl-beta-D-glucosaminyl-(1->4)-[alpha-L-fucosyl-(1->6)]-N-acetyl-beta-D-glucosaminyl}asparagine + GDP + H+.
Identifier: GO:0008424
Parent terms: is a alpha-(1->6)-fucosyltransferase activity; is a catalytic activity, acting on a glycoprotein
